Structure: ABplppaaaapa
Species: Caenorhabditis elegans
Database: WormBase anatomy annotations
Description: embryonic cell
Identifier: WBbt:0006453
Parent terms: is a apoptotic cell; is a embryonic cell

Genes expressed here (4):
- ten-1 (EGF-like domain-containing protein;Teneurin-1;Tox-GHH domain-containing protein): WBPaper00025239
- hcp-3 (Histone H3-like centromeric protein hcp-3): uncertain, WBPaper00005281
- egl-18 (Putative transcription factor egl-18): WBPaper00004833
- elt-6 (Transcription factor elt-6): WBPaper00004833
